Organism: Homo sapiens
Source: Human Phenotype Ontology gene annotations

Genes with this phenotype in their diseases (21):
- ALDH7A1 (aldehyde dehydrogenase 7 family member A1): Pyridoxine-dependent-developmental and epileptic encephalopathy (ORPHA:3006, frequent)
- AP2M1 (adaptor related protein complex 2 subunit mu 1): Epilepsy with myoclonic-atonic seizures (ORPHA:1942, occasional)
- CDKL5 (cyclin dependent kinase like 5): developmental and epileptic encephalopathy, 2 (OMIM:300672, 6/6)
- CHD2 (chromodomain helicase DNA binding protein 2): Epilepsy with myoclonic-atonic seizures (ORPHA:1942, occasional)
- CNTNAP2 (contactin associated protein 2): CNTNAP2-related developmental and epileptic encephalopathy (ORPHA:163681, frequent)
- CYP27A1 (cytochrome P450 family 27 subfamily A member 1): cerebrotendinous xanthomatosis (OMIM:213700, 1/1)
- DOLK (dolichol kinase): DK1-CDG (ORPHA:91131, occasional)
- DPAGT1 (dolichyl-phosphate N-acetylglucosaminephosphotransferase 1): DPAGT1-CDG (ORPHA:86309, occasional)
- GRIA4 (glutamate ionotropic receptor AMPA type subunit 4): neurodevelopmental disorder with or without seizures and gait abnormalities (OMIM:617864, 1/5)
- HID1 (HID1 domain containing): developmental and epileptic encephalopathy 105 with hypopituitarism (OMIM:619983, 6/7)
- KPTN (kaptin, actin binding protein): Macrocephaly-developmental delay syndrome (ORPHA:397612, occasional)
- LMNB1 (lamin B1): Adult-onset autosomal dominant leukodystrophy (ORPHA:99027, occasional)
- MECP2 (methyl-CpG binding protein 2): X-linked intellectual disability-psychosis-macroorchidism syndrome (OMIM:300055, 1/2)
- MTHFS (methenyltetrahydrofolate synthetase): neurodevelopmental disorder with microcephaly, epilepsy, and hypomyelination (OMIM:618367, 1/2)
- NEXMIF (neurite extension and migration factor): Epilepsy with myoclonic-atonic seizures (ORPHA:1942, occasional)
- PLPBP (pyridoxal phosphate binding protein): Pyridoxine-dependent-developmental and epileptic encephalopathy (ORPHA:3006, frequent)
- RNF13 (ring finger protein 13): RNF13-related severe early-onset epileptic encephalopathy (ORPHA:544503, frequent)
- SCN1A (sodium voltage-gated channel alpha subunit 1): Epilepsy with myoclonic-atonic seizures (ORPHA:1942, occasional)
- SLC2A1 (solute carrier family 2 member 1): Epilepsy with myoclonic-atonic seizures (ORPHA:1942, occasional)
- SLC6A1 (solute carrier family 6 member 1): Epilepsy with myoclonic-atonic seizures (ORPHA:1942, occasional)
- SYNGAP1 (synaptic Ras GTPase activating protein 1): Epilepsy with myoclonic-atonic seizures (ORPHA:1942, occasional)

Further genes annotated to more specific terms (8):
CHMP2B, GRN, MAPT, PSEN1, SQSTM1, TMEM106B, TREM2, VCP

Phenotype: EEG with generalized slow activity
Diffuse slowing of cerebral electrical activity recorded along the scalp by electroencephalography (EEG).
Identifier: HP:0010845
Synonyms: EEG with generalised slow activity; EEG: generalised slow activity; EEG: generalized slow activity
Parent terms: is a EEG with abnormally slow frequencies
Child terms with annotated genes: EEG with continuous slow activity (8)
